D (Dichaete)
Drosophila melanogaster, ChIP-Atlas target genes

Method: ChIP-seq peaks within 1 kb of the transcription start site, averaged over public experiments; at most 1,000 genes are listed

Genes ranked by mean peak score (964):
CG12679, ORY, CG18063, CG43711, Gnpnat, wb, His4:CG33909, His4:CG33905, His4:CG33903, His4:CG33901, His4:CG33889, His4:CG33887, His4:CG33885, His4:CG33883, His4:CG31611, His2B:CG33910, His2B:CG33908, His2B:CG33906, His2B:CG33902, His2B:CG33900, His2B:CG33888, His2B:CG33886, His2B:CG33884, His2B:CG33880, His2B:CG33878,
His2B:CG33870, His2B:CG17949, His3:CG33866, His3:CG33863, His3:CG33860, His3:CG33857, His3:CG33854, His3:CG33851, His3:CG33848, His3:CG33845, His3:CG33842, His3:CG33839, His3:CG33836, His3:CG33833, His3:CG33830, His3:CG33827, His3:CG33824, His3:CG33821, His3:CG33818, His3:CG33815, His3:CG33812, His3:CG33809, His3:CG33806, His3:CG33803, His3:CG31613,
His2B:CG33904, His2B:CG33898, His2B:CG33896, His2B:CG33894, His2B:CG33892, His2B:CG33890, His2B:CG33868, pdm2, His2A:CG33829, His2A:CG33826, His2A:CG33823, His2A:CG33820, His2A:CG33817, His2A:CG33814, His2A:CG33808, His2A:CG31618, D, dachs, dikar, H15, His2A:CG33865, His2A:CG33862, His2A:CG33850, His2A:CG33847, His2A:CG33844, His2A:CG33841,
His2A:CG33838, His2A:CG33835, His2A:CG33832, sktl, insc, oc, CG9168, hth, Muc26B, CG15480, Akap200, trh, rib, Mob2, vnd, CG4702, dve, retn, mRpL53, CG33155, AGO1, stet, His4:CG33899, His4:CG33897, His4:CG33895,
His4:CG33893, His4:CG33891, His2B:CG33882, His2B:CG33876, His2B:CG33874, His2B:CG33872, caup, His4:CG33875, His4:CG33873, His4:CG33871, His4:CG33869, His2A:CG33859, His2A:CG33856, His2A:CG33853, grn, grh, Cul5, Bicra, Dfd, His4:CG33881, His4:CG33879, His4:CG33877, His4:CG33907, esg, Ptx1,
ago, Frl, CG3842, CG13484, COX7AL2, shn, rdx, CG11360, FBXO11, tey, Optix, brwl, Mhcl, Drat, Akt, hh, CG16813, SteXh:CG42398, CG2519, CG14657, Top1, wdb, pins, Dr, cnc,
CG42249, siz, lbe, CG33116, Sox21b, btd, CG11629, tara, His1:CG33864, His1:CG33849, His1:CG33846, His1:CG33843, His1:CG33840, His1:CG33837, His1:CG33801, D19B, CG43293, tsh, scrib, Or67b, Fbxl7, Cyp40, CG15059, Abd-B, opa,
dac, Papss, His1:CG33813, His1:CG31617, disco, Psc, Pgant5, CG5828, Maf1, cic, Mef2, hkb, Sox102F, CG1142, eIF3g1, Rh5, ham, shot, aqrs, Nost, loaf, mid, RpL23A, ss, Pglym78,
CG11882, svp, mub, CG14441, CG14440, ind, jvl, eff, cib, brk, Fen1, Dek, l(3)05822, kibra, drl, Smg5, Dlc90F, Ance, sna, ph-p, CG34224, CG13217, sli, eIF4E6, bnl,
GstD11, CG1951, CG14891, CG10035, comm2, larp, so, HmgZ, CG30089, CG3036, seq, Svil, Kdm4B, CG17724, unc-4, tai, px, Idgf1, CkIalpha, CG43051, CG11362, atl, Syx18, CG9663, CG3277,
CG1077, pita, l(3)73Ah, jing, gem, Dcp-1, CG46319, CG32163, for, Hr39, Gug, CG6983, ctrip, Tmhs, Aprt, fz4, croc, ap, SoxN, Sh3beta, Ir68a, CG43736, CG16959, CG12896, CG12163,
wake, fz, blot, 18w, Usp32, Rab8, Manf, CG14879, TER94, BTBD9, Atg8a, cad, bowl, SKIP, BobA, pnt, gprs, Tlk, Rbfox1, Rala, Blimp-1, Alk, ASPP, polo, l(3)neo38,
GATAd, Cpsf5, CG4022, CG3529, pros, ems, nerfin-1, CheA84a, CG43131, spg, Der-1, Apc, Cyfip, Fkbp39, CG8306, CG6244, CG13465, velo, melt, lin-28, fus, disco-r, aux, Sar1, PDZ-GEF,
Sbds, CG6424, CG46315, CG32212, CG31516, Lamtor1, CG14183, tll, sgl, Prx6b, Mkrn1, CG11825, eIF4E1, egl, InR, Gbeta76C, CG8765, BNIP3, CG13560, CG10479, lilli, lig, Nek2, EcR, CG17977,
TAF1C-like, MESK2, toy, tal-AA, tal-3A, tal-2A, tal-1A, sut1, slv, lab, danr, Pgant9, Pfrx, Pdi, Lrch, Con, CLIP-190, CG9003, sp3, CG42671, CG34228, CG31275, CG1737, NdufV3, Antp,
vg, trx, jar, fl(2)d, eg, CG13339, sens-2, sas, pnr, glec, beat-IIa, alt, Sfp26Ad, Oatp30B, Gpdh1, CG7655, CG18404, CG14926, pnut, corto, RYBP, wg, fzr, Wsck, Ssdp,
Ogdh, Hip14, PolD1, CG7985, Dpm3, Ref2, C15, Mapmodulin, CG9837, CG33229, cnn, Golgin97, Sgs1, zf30C, wts, tun, sdt, scra, mbc, l(1)G0289, kek5, dj-1beta, caps, boca, ben,
aos, Vps13, Rpe, Nup98-96, Meltrin, MEP-1, Gyc76C, Gas8, CG8249, CG8034, CG5056, CG42637, CG42245, CG1360, CG12581, noc, CheA29a, CG30195, CG2852, Bsg, ssp2, Usp1, TAF1B, RpL30, Rab6,
Phae1, Nxf3, Meics, Invadolysin, aus, tld, raskol, pkaap, erm, crp, AGO2, L, Nup44A, ACC, numb, mmy, mgl, fwd, btsz, alpha4GT2, Reph, PhKgamma, Mst57Da, MFS9, Dscam4,
Diap1, CG9175, CG5674, CG12680, CG10011, yps, spir, Usp15-31, Acsl, uif, Kap3, CG34348, CG3407, salm, lawc, Polr1D, knrl, Vha55, Snx3, Pvf3, Df31, l(2)34Fd, dup, dome, clu,
Xrcc2, Usp10, Ubqn, SRPK, Rab14, Pgant7, Galphai, CheA56a, CG8441, CG31626, CG30122, CG1888, hpo, RpS28a, Mgat2, Klp64D, Cyt-c1, CG15120, Axn, stwl, stmA, skl, ec, crc, Vsx2,
TyrR, Tnks, SPoCk, RASSF8, ND-49, Mondo, MFS16, Kr-h2, Eip63E, E2f1, CG9154, CG6966, CG3919, CG31122, CG2201, CG13428, CG13427, CG12885, CG11050, CG10864, Abl, uex, sick, mys, fs(1)h,
Chchd3, Dscam1, Cad74A, CG14692, Orai, ftz, Spec2, RpL13A, Dph4, Fkbp12, CenG1A, CG10428, AANATL4, unk, ssp3, miple2, ktub, TfAP-2, Su(z)2, Sox14, NHP2, Kank, Galk, Crtc, CG5068,
CG33096, CG33095, tei, CG13784, ck, CstF64, CG33679, CG31224, CG15628, CG14478, CG12054, CG11791, hry, Mnn1, CG42724, CG14502, CG10286, conv, Sps1, Cul2, Ccz1, CG30015, tup, tou, dpp,
Uba1, Rop, Ras64B, Rab5, CG31710, Axud1, zfh2, zetaCOP, mod, krz, enc, disp, corn, ci, ZnT63C, Tsp42Ee, Tsp42Ed, Sirt4, Plzf, Pdk1, Pcyt1, PLCXD, Ocho, Nf-YB, LRR,
Imp, ECSIT, Dmtn, Coq9, CG7394, CG5885, CG4598, CG4119, CG32313, CG30496, CG14968, CG14321, CG13032, CG10462, par-1, eEF2, Ero1L, CG3408, CG13287, scrt, lov, Ptr, E(spl)m8-HLH, Btk, wun2,
wun, ex, dco, RpL24-like, Cerk, CG9281, CG5276, CG31687, CG31683, CG18858, CG15601, Vta1, Vhl, CycE, CG9067, CG7970, vsg, tplus3b, ro, gudu, T48, Src42A, SK, SH3PX1, Rac2,
Prosbeta5R2, Nup50, Nrx-1, Muc68Ca, Kr, HmgD, CycA, Crag, CkIIbeta, CG7650, CG5377, CG5149, CG45263, CG30403, CG12659, Asap, mod(mdg4), kis, alph, Trc8, Rx, Rad60, Rab2, RAF2, PRAS40,
Mob4, EloA, CG31041, Baldspot, Agpat3, ast, Sec24CD, S, RanBPM, NAT1, Mbs, pcs, mib1, dbr, SdhAL, eIF2A, sra, homer, Tm1, TBPH, Rab26, Ptp61F, Pc, Pbp95, Liprin-alpha,
CG10435, Bin1, 312, woc, wnd, tws, rho, l(2)k14505, hbn, eyg, eIF3j, bi, RpS3A, Gp150, Fbl6, CycY, CG7611, CG12730, Atg13, betaTub56D, Tctp, Socs36E, SdhC, RapGAP1, CG17681,
l(2)k09913, Sik3, Miga, Nadk1a, CG1440, repo, omd, flfl, Thor, TfIIA-S, Pli, CG5273, CG42336, CG13921, CG13692, CG11885, BEAF-32, p23, nsl1, hyd, hrg, vas, solo, Ziz, VhaAC39-1,
TfIIS, Rgk1, Phs, Pen, Nedd4, LanB2, HGTX, Edc3, CG6454, CG5746, CG18011, CG11961, Ip6k, stau, lola, drongo, cmet, cana, Spn55B, RpL36A, Megf8, ph-d, nod, mirr, Sirup,
MFS14, E(var)3-9, CG7227, CG11975, cos, Rab23, Muc12Ea, Dhx15, CG2218, CG15533, ey, abs, Ythdc1, Scr, RpS20, RpL26, Kap-alpha1, Cka, CG3902, CG17271, CG14641, CG14104, CG12010, squ, r-l,
loco, hrm, grp, eIF3f1, Taf9, dmrt93B, ckn, ari-2, aPKC, Ugt36A1, RpS15, Rnf146, IntS8, Dlg5, Cbl, Acadvl, CG4970, CG4927, CG1344, Zip99C, RhoGEF2, ND-B17, Doc1, CG7420, CG3430,
CG34133, CG13775, psq, E(spl)m7-HLH, CG44439, dbo, bocks, akirin, Rga, DCP2, Capr, CG8312, Atu, nero, bel, Vha16-1, IntS6, Rtel1, CG1910, CG18766, wech, term, sd, rpr, ocm,
fng, UQCR-Q, Tbc1d15-17, Spt20, Indy, CG5902, CG34250, CG13603, CG11617, B-H1, mor, Unc-115a, Mettl3, KrT95D, Hel89B, fmt, CG7376, robo2, gzl, Prat, Ppa, PAN3, rt, klhl10, halo,
fwe, cv, bin3, Ubx, Ttc7, Su(var)3-7, Snp, Sema1b, SP1173, SMC5, RpS13, Ravus, PGAP1, HPS4, Fas3, Cpsf6, CkIIalpha-i1, CSN8, CRIF, CG4382, CG3894, CG2790, CG18132, CG13501, spdi,
CG12851, CG12848, run, ND-15, Myo31DF, Galphao, CG6094, Pus10, CG3436, CG14074, CG12895, cg, Mad1, Drep2, roh, eIF2Bdelta, CG30414, zfh1, Ubi-p63E, Cdc23, CG9682, CG13454, Trm1, CG5446, mbf1,
insb, Mipp1, l(3)76BDm, asf1, HipHop, Cat, CG14073, LRP1, CG14757, CG33502, CG32857, CG32500, CG32447
